Relations of Homo sapiens CDC5L in curated interaction databases, through Pathway Commons (part 2 of 2)

CDC5L interacts with PRMT1 (BioGRID) [PMID 34728620]; PRP4K (IntAct/BioGRID) [PMID 20467437, 29395067, 35271311]; PRPF19 (IntAct/BioGRID) [PMID 11101529, 17276391, 19633697, 20176811, 20467437, 20595234 and 10 more]; PRPF3 (IntAct/BioGRID) [PMID 20467437, 20595234, 22939629]; PRPF6 (IntAct/BioGRID) [PMID 20467437, 29395067]; PRPF8 (IntAct/BioGRID) [PMID 20467437, 22939629, 26344197, 28502770, 28515276, 29395067 and 3 more]; PSMA2 (BioGRID) [PMID 15660529]; PSMC1 (IntAct/BioGRID) [PMID 20467437]; PSMC2 (IntAct/BioGRID) [PMID 20467437]; PSMC3 (IntAct/BioGRID) [PMID 20467437]; PSMC4 (IntAct/BioGRID) [PMID 20467437]; PSMC5 (IntAct/BioGRID) [PMID 20467437]; PSMC6 (IntAct/BioGRID) [PMID 20467437]; PSMD1 (IntAct/BioGRID) [PMID 20467437]; PSMD11 (IntAct/BioGRID) [PMID 20467437]; PSMD12 (IntAct/BioGRID) [PMID 20467437]; PSMD13 (IntAct/BioGRID) [PMID 20467437]; PSMD2 (IntAct/BioGRID) [PMID 20467437]; PSMD3 (IntAct/BioGRID) [PMID 20467437]; PSTPIP2 (IntAct/BioGRID) [PMID 20467437]; PTBP1 (IntAct/BioGRID) [PMID 20467437]; PTBP2 (IntAct/BioGRID) [PMID 20467437]; PTBP3 (IntAct/BioGRID) [PMID 20467437]; PTPN6 (BioGRID) [PMID 28675297]; PUM1 (IntAct) [PMID 20467437].
CDC5L interacts with PURG (BioGRID) [PMID 33961781]; RAB27A (IntAct/BioGRID) [PMID 30833792]; RACGAP1 (IntAct/BioGRID) [PMID 20467437]; RAD18 (IntAct/BioGRID) [PMID 20467437, 31076518]; RAD50 (IntAct/BioGRID) [PMID 20467437]; RALY (IntAct/BioGRID) [PMID 20467437]; RANBP2 (IntAct/BioGRID) [PMID 20467437]; RANGAP1 (IntAct/BioGRID) [PMID 20467437]; RAVER1 (IntAct/BioGRID) [PMID 20467437]; RBBP4 (IntAct/BioGRID) [PMID 20467437, 35831314]; RBBP5 (IntAct/BioGRID) [PMID 20467437]; RBBP6 (BioGRID) [PMID 29395067]; RBBP7 (IntAct/BioGRID) [PMID 20467437]; RBM10 (BioGRID) [PMID 29395067]; RBM17 (IntAct/BioGRID) [PMID 20467437, 29395067]; RBM22 (IntAct/BioGRID) [PMID 28502770, 29395067]; RBM39 (IntAct/BioGRID) [PMID 20467437, 26344197, 28302793, 35271311, 35831314]; RBM4 (IntAct/BioGRID) [PMID 20467437]; RBM42 (BioGRID) [PMID 35271311]; RBM45 (IntAct/BioGRID) [PMID 20467437, 26979993]; RBM48 (IntAct) [PMID 33509932]; RBM4B (BioGRID) [PMID 26186194, 33961781]; RBM5 (BioGRID) [PMID 29395067]; RBM6 (BioGRID) [PMID 29395067, 35271311]; RBM7 (IntAct/BioGRID) [PMID 20467437].
CDC5L interacts with RBM8A (IntAct) [PMID 28502770]; RBMS2 (BioGRID) [PMID 33961781]; RBMX (IntAct/BioGRID) [PMID 11101529, 20467437, 35831314]; RBMX2 (IntAct) [PMID 33509932]; RC3H2 (BioGRID) [PMID 30209976]; RCOR1 (IntAct) [PMID 20467437]; RECQL4 (BioGRID) [PMID 29229926]; RFC2 (IntAct/BioGRID) [PMID 20467437]; RFC3 (IntAct/BioGRID) [PMID 20467437]; RFC4 (IntAct/BioGRID) [PMID 20467437]; RFC5 (IntAct/BioGRID) [PMID 20467437]; RFX1 (IntAct) [PMID 20467437]; RFX5 (IntAct) [PMID 20467437]; RICTOR (BioGRID) [PMID 35973513]; RIF1 (IntAct/BioGRID) [PMID 20467437]; RIOK1 (BioGRID) [PMID 21081503]; RNF113A (IntAct/BioGRID) [PMID 33509932, 35819319]; RNF130 (IntAct/BioGRID) [PMID 20467437]; RNF17 (IntAct/BioGRID) [PMID 20467437]; RNF2 (BioGRID) [PMID 20467437]; RNF20 (IntAct) [PMID 31413325]; RNF32-DT (IntAct) [PMID 20467437]; RNU4-1 (BioGRID) [PMID 17332742]; ROCK2 (IntAct/BioGRID) [PMID 20467437]; RPA1 (BioGRID) [PMID 20467437, 24332808, 35831314].
CDC5L interacts with RPA2 (BioGRID) [PMID 24332808, 35831314]; RPA3 (BioGRID) [PMID 24332808, 35831314]; RPL11 (BioGRID) [PMID 33961781]; RPL12 (BioGRID) [PMID 11101529, 22939629]; RPL13 (IntAct/BioGRID) [PMID 11101529, 20467437]; RPL22 (IntAct) [PMID 20467437]; RPL23A (BioGRID) [PMID 33961781]; RPL24 (IntAct) [PMID 20467437]; RPL3 (BioGRID) [PMID 33961781]; RPL31 (IntAct) [PMID 20467437]; RPL39 (BioGRID) [PMID 26344197]; RPL7A (BioGRID) [PMID 33961781]; RPL9 (BioGRID) [PMID 26344197]; RPL9P7 (BioGRID) [PMID 26344197]; RPL9P8 (BioGRID) [PMID 26344197]; RPLP0 (IntAct) [PMID 20467437]; RPN1 (BioGRID) [PMID 26344197]; RPS10 (BioGRID) [PMID 33961781]; RPS11 (BioGRID) [PMID 22939629]; RPS13 (IntAct) [PMID 20467437]; RPS16 (BioGRID) [PMID 11101529]; RPS25 (BioGRID) [PMID 11101529, 22939629]; RPS3 (BioGRID) [PMID 22939629, 26344197]; RPS4X (BioGRID) [PMID 22939629]; RPS6 (BioGRID) [PMID 33961781].
CDC5L interacts with RPS6KA4 (IntAct) [PMID 20467437]; RPS6KB2 (IntAct) [PMID 20467437]; RPS8 (BioGRID) [PMID 33961781]; RPSA2 (BioGRID) [PMID 33961781]; RTCA (IntAct) [PMID 17353931]; RTCB (IntAct/BioGRID) [PMID 20467437]; RUVBL1 (IntAct/BioGRID) [PMID 20467437, 35831314]; RUVBL2 (IntAct/BioGRID) [PMID 20467437]; RXRB (IntAct/BioGRID) [PMID 20467437]; SAP18 (BioGRID) [PMID 22939629]; SART1 (IntAct/BioGRID) [PMID 20467437]; SCAF8 (IntAct/BioGRID) [PMID 11101529, 20467437]; SCARNA22 (BioGRID) [PMID 22751105]; SCNM1 (IntAct) [PMID 33509932]; SCRIB (IntAct/BioGRID) [PMID 20467437]; SCYL2 (IntAct/BioGRID) [PMID 20467437]; SDAD1 (BioGRID) [PMID 29395067]; SEC23A (IntAct/BioGRID) [PMID 20467437]; SEC24C (IntAct/BioGRID) [PMID 20467437]; SEH1L (IntAct/BioGRID) [PMID 20467437]; SENP3 (IntAct/BioGRID) [PMID 20467437, 26511642, 33961781]; SENP6 (BioGRID) [PMID 29395067]; SEPTIN7 (BioGRID) [PMID 22939629]; SEPTIN9 (IntAct/BioGRID) [PMID 20467437]; SETX (IntAct/BioGRID) [PMID 20467437].
CDC5L interacts with SF1 (IntAct) [PMID 26420826]; SF3A1 (IntAct/BioGRID) [PMID 11101529, 20467437, 35271311]; SF3A2 (IntAct/BioGRID) [PMID 17332742, 20467437, 35271311]; SF3A3 (IntAct/BioGRID) [PMID 20467437]; SF3B1 (IntAct/BioGRID) [PMID 11101529, 20467437, 29395067, 33509932, 35271311, 35831314]; SF3B2 (IntAct/BioGRID) [PMID 11101529, 20467437, 33509932, 35831314]; SF3B3 (IntAct/BioGRID) [PMID 20467437, 26344197, 29395067, 33509932]; SF3B4 (IntAct/BioGRID) [PMID 11101529, 33509932, 35831314]; SF3B5 (IntAct) [PMID 33509932]; SF3B6 (IntAct/BioGRID) [PMID 20467437, 29395067, 33509932]; SFI1 (IntAct/BioGRID) [PMID 11101529, 20467437]; SFPQ (IntAct/BioGRID) [PMID 11101529, 20467437, 22939629, 26344197, 35831314]; SFR1 (IntAct/BioGRID) [PMID 17043677, 31413325]; SH3BP5 (IntAct/BioGRID) [PMID 17043677, 31413325]; SHC1 (IntAct/BioGRID) [PMID 20467437]; SHROOM2 (IntAct) [PMID 31413325]; SHROOM3 (IntAct/BioGRID) [PMID 20467437]; SHTN1 (IntAct) [PMID 31413325]; SIN3A (IntAct) [PMID 20467437]; SLFN11 (BioGRID) [PMID 33536335]; SLK (IntAct/BioGRID) [PMID 32707033]; SLU7 (IntAct) [PMID 28502770]; SMARCA2 (BioGRID) [PMID 20467437]; SMARCA4 (BioGRID) [PMID 20467437]; SMARCA5 (IntAct/BioGRID) [PMID 20467437].
CDC5L interacts with SMARCAD1 (IntAct/BioGRID) [PMID 20467437]; SMARCAL1 (BioGRID) [PMID 35831314]; SMARCB1 (IntAct) [PMID 20467437]; SMARCC1 (IntAct) [PMID 20467437]; SMARCC2 (IntAct/BioGRID) [PMID 20467437]; SMARCD1 (IntAct/BioGRID) [PMID 20467437, 21988832]; SMARCE1 (IntAct) [PMID 20467437]; SMC1A (IntAct/BioGRID) [PMID 20467437]; SMC2 (IntAct/BioGRID) [PMID 20467437]; SMC3 (IntAct/BioGRID) [PMID 20467437]; SMC4 (IntAct/BioGRID) [PMID 20467437]; SMCHD1 (IntAct/BioGRID) [PMID 20467437]; SMN1 (IntAct/BioGRID) [PMID 20467437]; SMN2 (IntAct/BioGRID) [PMID 20467437]; SNAI1 (BioGRID) [PMID 29331416]; SNAPC4 (IntAct) [PMID 20467437]; SNCAIP (IntAct) [PMID 31413325]; SNIP1 (IntAct/BioGRID) [PMID 30404004, 33509932]; SNRNP200 (IntAct/BioGRID) [PMID 17332742, 20467437, 22939629, 28502770, 29395067, 33509932 and 1 more]; SNRNP40 (IntAct/BioGRID) [PMID 20467437, 28502770, 29395067, 33509932, 33961781, 37689310]; SNRNP70 (IntAct/BioGRID) [PMID 20467437, 28514442, 29802200, 33961781]; SNRPA (IntAct/BioGRID) [PMID 11101529, 20467437, 35271311, 35831314]; SNRPA1 (IntAct/BioGRID) [PMID 11101529, 20467437, 22939629, 26186194, 28502770, 33961781 and 1 more]; SNRPB (IntAct/BioGRID) [PMID 28502770, 33509932, 35271311]; SNRPB2 (IntAct/BioGRID) [PMID 28502770, 33961781, 35271311].
CDC5L interacts with SNRPC (BioGRID) [PMID 35271311]; SNRPD1 (IntAct/BioGRID) [PMID 11101529, 20467437, 22939629, 28502770, 33509932, 35831314]; SNRPD2 (IntAct/BioGRID) [PMID 11101529, 22939629, 28502770, 33509932, 35831314]; SNRPD3 (IntAct/BioGRID) [PMID 11101529, 20467437, 28502770, 33509932, 35831314]; SNRPE (IntAct/BioGRID) [PMID 20467437, 28502770, 28514442, 33509932, 33961781]; SNRPF (IntAct/BioGRID) [PMID 28502770, 33509932, 35271311]; SNRPG (IntAct/BioGRID) [PMID 28502770, 33509932, 33961781]; SNW1 (IntAct/BioGRID) [PMID 12840015, 20467437, 26344197, 28502770, 29395067, 33509932 and 2 more]; SNX12 (IntAct/BioGRID) [PMID 20467437]; SNX2 (IntAct/BioGRID) [PMID 20467437]; SON (BioGRID) [PMID 22939629]; SPATS2 (IntAct) [PMID 31413325]; SPEN (IntAct) [PMID 20467437]; SPTAN1 (IntAct/BioGRID) [PMID 20467437]; SPTBN1 (IntAct/BioGRID) [PMID 17043677, 20467437, 31413325]; SREK1 (IntAct/BioGRID) [PMID 20467437]; SRP14 (BioGRID) [PMID 26344197]; SRP54 (IntAct/BioGRID) [PMID 20467437]; SRP68 (IntAct/BioGRID) [PMID 20467437]; SRP72 (IntAct/BioGRID) [PMID 20467437, 26344197]; SRPK1 (IntAct/BioGRID) [PMID 32707033]; SRPK2 (IntAct/BioGRID) [PMID 32707033]; SRPK3 (IntAct/BioGRID) [PMID 32707033]; SRRM1 (IntAct/BioGRID) [PMID 11101529, 16159877, 20467437, 33509932, 35831314]; SRRM2 (IntAct/BioGRID) [PMID 16159877, 22939629, 28502770, 33509932].
CDC5L interacts with SRSF1 (IntAct/BioGRID) [PMID 11101529, 20467437, 22939629, 35831314]; SRSF2 (BioGRID) [PMID 11101529, 35831314]; SRSF4 (IntAct/BioGRID) [PMID 20467437]; SRSF5 (BioGRID) [PMID 22939629]; SRSF6 (BioGRID) [PMID 33961781]; SRSF7 (IntAct/BioGRID) [PMID 20467437, 33961781]; SRSF9 (BioGRID) [PMID 29395067]; SSUH2 (IntAct/BioGRID) [PMID 20467437]; STAB1 (IntAct/BioGRID) [PMID 20467437]; STAG2 (IntAct/BioGRID) [PMID 20467437]; STAT3 (IntAct) [PMID 20467437]; STAU1 (BioGRID) [PMID 23125841, 30948266]; STEEP1 (BioGRID) [PMID 29395067]; STIP1 (BioGRID) [PMID 33239621]; STK24 (IntAct/BioGRID) [PMID 20467437]; STK36 (IntAct/BioGRID) [PMID 32707033]; SUB1 (BioGRID) [PMID 22939629]; SUGT1 (IntAct/BioGRID) [PMID 20467437]; SUMO1 (IntAct/BioGRID) [PMID 20467437]; SUPT16H (IntAct) [PMID 20467437, 31413325]; SUPT5H (BioGRID) [PMID 29395067]; SUPV3L1 (BioGRID) [PMID 20467437]; SUZ12 (BioGRID) [PMID 27634302]; SYF2 (IntAct/BioGRID) [PMID 28502770, 28514442, 29395067, 33961781]; SYMPK (IntAct/BioGRID) [PMID 20467437].
CDC5L interacts with SYNE1 (IntAct/BioGRID) [PMID 17043677, 31413325]; SYNE2 (IntAct/BioGRID) [PMID 17043677, 31413325]; SYNPO (IntAct/BioGRID) [PMID 32296183]; TADA2A (BioGRID) [PMID 20508642]; TAF1 (BIND) [PMID 12808131]; TAF15 (IntAct/BioGRID) [PMID 20467437, 29884807]; TAF5L (IntAct) [PMID 20467437]; TANC2 (IntAct/BioGRID) [PMID 20467437]; TAOK1 (IntAct) [PMID 31413325]; TARDBP (IntAct/BioGRID) [PMID 20020773, 20467437]; TBL1XR1 (IntAct) [PMID 20467437]; TBX5 (BioGRID) [PMID 35182466]; TCP1 (IntAct/BioGRID) [PMID 20467437, 21639856]; TET2 (BioGRID) [PMID 30404004]; TEX10 (BioGRID) [PMID 29395067]; TGFBR2 (BioGRID) [PMID 28443643]; THAP1 (IntAct/BioGRID) [PMID 20467437]; THRAP3 (IntAct) [PMID 20467437]; TIAL1 (IntAct) [PMID 20467437]; TIPARP (BioGRID) [PMID 35439318]; TLN1 (IntAct/BioGRID) [PMID 20467437]; TLN2 (IntAct/BioGRID) [PMID 20467437]; TMOD3 (IntAct/BioGRID) [PMID 20467437]; TMPO (IntAct/BioGRID) [PMID 20467437]; TNFAIP2 (IntAct/BioGRID) [PMID 20467437].
CDC5L interacts with TNIK (IntAct/BioGRID) [PMID 32707033]; TNKS1BP1 (IntAct/BioGRID) [PMID 20467437]; TNPO1 (IntAct/BioGRID) [PMID 20467437]; TOP1 (BioGRID) [PMID 20467437, 35271311]; TOP2A (BioGRID) [PMID 11101529, 20467437, 35831314]; TP53BP2 (BioGRID) [PMID 32296183]; TPBG (BioGRID) [PMID 22939629]; TPR (IntAct/BioGRID) [PMID 20467437]; TPX2 (IntAct/BioGRID) [PMID 20467437]; TRA2A (BioGRID) [PMID 22939629]; TRAF3IP1 (IntAct/BioGRID) [PMID 17043677, 31413325]; TRAK1 (IntAct/BioGRID) [PMID 17043677, 31413325]; TRAP1 (IntAct/BioGRID) [PMID 20467437]; TRIM21 (IntAct/BioGRID) [PMID 20467437]; TRIM28 (IntAct) [PMID 20467437]; TRIM31 (BioGRID) [PMID 34650049]; TRIM55 (BioGRID) [PMID 22939629]; TRIM67 (BioGRID) [PMID 36215168]; TRIO (IntAct/BioGRID) [PMID 17043677, 31413325]; TRIP13 (IntAct/BioGRID) [PMID 20467437]; TRMT10C (BioGRID) [PMID 35831314]; TRMT1L (IntAct/BioGRID) [PMID 20467437]; TRRAP (IntAct) [PMID 20467437]; TRUB1 (IntAct/BioGRID) [PMID 20467437]; TSG101 (IntAct) [PMID 20467437].
CDC5L interacts with TSSC4 (IntAct/BioGRID) [PMID 26186194, 28514442, 28561026, 33961781]; TTC14 (BioGRID) [PMID 29395067]; TTF2 (BIND/IntAct/BioGRID/HPRD) [PMID 12927788, 20467437]; TUBA1B (BioGRID) [PMID 20467437]; TUBA1C (IntAct/BioGRID) [PMID 20467437]; TUBA4A (IntAct/BioGRID) [PMID 20467437]; TUBB (IntAct/BioGRID) [PMID 20467437, 35831314]; TUBB4B (IntAct/BioGRID) [PMID 20467437]; TUBG1 (IntAct/BioGRID) [PMID 20467437]; TUBGCP2 (IntAct/BioGRID) [PMID 20467437]; TUBGCP3 (IntAct/BioGRID) [PMID 20467437]; TUBGCP4 (IntAct/BioGRID) [PMID 20467437]; TWF1 (IntAct/BioGRID) [PMID 20467437]; TXLNA (IntAct/BioGRID) [PMID 32296183]; U2AF1 (IntAct/BioGRID) [PMID 20467437, 22939629]; U2AF2 (IntAct/BioGRID) [PMID 20467437, 21536736, 22939629, 26641092, 35831314]; U2SURP (IntAct/BioGRID) [PMID 20467437]; UACA (IntAct) [PMID 31413325]; UBA5 (IntAct/BioGRID) [PMID 20467437]; UBE2D1 (BioGRID) [PMID 20467437]; UBE2M (IntAct/BioGRID) [PMID 20467437]; UBE2N (IntAct/BioGRID) [PMID 20467437]; UBE2S (IntAct/BioGRID) [PMID 20467437]; UBL4A (IntAct/BioGRID) [PMID 20467437]; UBN1 (IntAct/BioGRID) [PMID 20467437].
CDC5L interacts with UBR5 (BioGRID) [PMID 35831314]; UBTF (BioGRID) [PMID 29395067]; UCHL5 (IntAct/BioGRID) [PMID 20467437]; UFL1 (BioGRID) [PMID 32807901]; UMPS (IntAct/BioGRID) [PMID 20467437]; UNC45A (IntAct/BioGRID) [PMID 20467437]; UNKL (BioGRID) [PMID 32460013]; UPF1 (IntAct/BioGRID) [PMID 20467437]; UPF2 (IntAct) [PMID 20467437]; USB1 (IntAct/BioGRID) [PMID 23022480, 26186194, 28514442, 33961781]; USHBP1 (IntAct/BioGRID) [PMID 32296183]; USO1 (IntAct/BioGRID) [PMID 20467437]; USP10 (IntAct/BioGRID) [PMID 20467437]; USP24 (IntAct/BioGRID) [PMID 20467437]; USP39 (IntAct/BioGRID) [PMID 20467437]; USP7 (BioGRID) [PMID 36243803]; UTP14A (BioGRID) [PMID 22939629]; UTP6 (IntAct/BioGRID) [PMID 30021884]; VIM (IntAct/BioGRID) [PMID 20467437]; VIRMA (BioGRID) [PMID 29507755]; VPS33A (IntAct/BioGRID) [PMID 20467437]; VPS33B (IntAct/BioGRID) [PMID 20467437]; VPS36 (IntAct/BioGRID) [PMID 20467437]; VPS51 (IntAct/BioGRID) [PMID 20467437]; VPS52 (IntAct/BioGRID) [PMID 32296183].
CDC5L interacts with VTN (BioGRID) [PMID 22939629]; WDR18 (IntAct/BioGRID) [PMID 20467437, 22939629]; WDR26 (IntAct) [PMID 31413325]; WDR33 (IntAct/BioGRID) [PMID 20467437]; WDR83 (IntAct/BioGRID) [PMID 26186194, 28514442, 33961781]; WHAMM (IntAct) [PMID 31413325]; WRN (BioGRID) [PMID 16223718]; WRNIP1 (IntAct/BioGRID) [PMID 20467437]; WWC1 (IntAct/BioGRID) [PMID 17043677, 31413325]; WWOX (BioGRID) [PMID 24550385]; WWP2 (BioGRID) [PMID 31048545]; XAB2 (IntAct/BioGRID) [PMID 28502770, 29395067, 31413325]; XPA (BioGRID) [PMID 35831314]; XPC (IntAct) [PMID 34591642]; XPO5 (IntAct/BioGRID) [PMID 20467437]; XRN2 (IntAct/BioGRID) [PMID 20467437]; YBX1 (BioGRID) [PMID 33361760]; YEATS2 (IntAct) [PMID 31413325]; YEATS4 (IntAct) [PMID 20467437]; YJU2 (IntAct/BioGRID) [PMID 26186194, 28514442, 29395067, 33961781]; YLPM1 (IntAct/BioGRID) [PMID 20467437]; YWHAE (IntAct/BioGRID) [PMID 20467437]; YWHAG (IntAct/BioGRID/HPRD) [PMID 15324660, 17353931]; YWHAQ (IntAct/BioGRID) [PMID 17043677, 31413325]; YWHAZ (IntAct/BioGRID) [PMID 17043677, 31413325].
CDC5L interacts with ZBTB2 (BioGRID) [PMID 33301849]; ZBTB7C (IntAct/BioGRID) [PMID 20467437]; ZC3H18 (BioGRID) [PMID 22939629, 29298432, 29395067]; ZC3HC1 (IntAct/BioGRID) [PMID 20467437]; ZCCHC10 (BioGRID) [PMID 33961781]; ZDBF2 (BioGRID) [PMID 29395067]; ZFC3H1 (IntAct) [PMID 31413325]; ZNF263 (BioGRID) [PMID 32051553]; ZNF35 (IntAct/BioGRID) [PMID 20211142]; ZNF451 (IntAct/BioGRID) [PMID 17043677, 31413325]; ZNF638 (IntAct/BioGRID) [PMID 20467437]; ZNF746 (BioGRID) [PMID 25315684]; ZNF830 (BioGRID) [PMID 29395067]; ZRANB1 (IntAct/BioGRID) [PMID 32296183, 35944360]; ZSCAN1 (IntAct/BioGRID) [PMID 20211142].
CDC5L is in a complex with ABCF2 (CORUM) [PMID 12840015]; ACIN1 (CORUM) [PMID 12226669]; ALYREF (CORUM) [PMID 11991638, 12226669]; AQR (CORUM) [PMID 11991638, 12226669]; BCAS2 (IntAct/CORUM) [PMID 11101529, 12226669, 14681455, 20176811, 23742842, 26381213]; BUD13 (CORUM) [PMID 12226669]; BUD31 (CORUM) [PMID 12226669]; BZW1 (CORUM) [PMID 11101529]; CACTIN (CORUM) [PMID 11991638, 12226669]; CD2BP2 (CORUM) [PMID 12226669]; CDC40 (CORUM) [PMID 11991638, 12226669]; CDK12 (CORUM) [PMID 12226669]; CFAP20 (CORUM) [PMID 12226669]; CIRBP (CORUM) [PMID 12226669]; CPSF6 (CORUM) [PMID 12226669]; CRNKL1 (CORUM) [PMID 11991638, 12226669]; CTNNBL1 (IntAct/CORUM) [PMID 12226669, 14681455, 20176811, 23742842, 26381213]; CWC15 (IntAct/CORUM) [PMID 11101529, 11991638, 12226669, 14681455, 20176811, 23742842 and 1 more]; CWC22 (CORUM) [PMID 11991638, 12226669]; CWC27 (CORUM) [PMID 11991638]; DDB1 (CORUM) [PMID 12840015]; DDX17 (CORUM) [PMID 12226669]; DDX23 (CORUM) [PMID 11991638, 12226669, 12840015]; DDX39B (CORUM) [PMID 12226669]; DDX3X (CORUM) [PMID 12226669].
CDC5L is in a complex with DDX41 (CORUM) [PMID 11991638, 12226669]; DDX46 (CORUM) [PMID 12226669]; DDX5 (CORUM) [PMID 11991638, 12226669]; DHX15 (CORUM) [PMID 12226669]; DHX16 (CORUM) [PMID 12226669]; DHX35 (CORUM) [PMID 11991638]; DHX38 (CORUM) [PMID 11991638, 12226669]; DHX8 (CORUM) [PMID 11991638, 12226669]; DHX9 (CORUM) [PMID 12226669]; DNAJC8 (CORUM) [PMID 12226669]; DYNC1H1 (CORUM) [PMID 11101529]; EEF1A1 (CORUM) [PMID 12840015]; EEF1G (CORUM) [PMID 12840015]; EFTUD2 (CORUM) [PMID 11991638, 12226669, 12840015]; EIF4A3 (CORUM) [PMID 11991638, 12226669]; ESS2 (CORUM) [PMID 11991638, 12226669]; FRG1 (CORUM) [PMID 11991638]; GCN1 (CORUM) [PMID 11101529]; GPATCH1 (CORUM) [PMID 11991638]; HNRNPA1 (CORUM) [PMID 11991638]; HNRNPA2B1 (CORUM) [PMID 11991638]; HNRNPA3 (CORUM) [PMID 11991638]; HNRNPC (CORUM) [PMID 11991638]; HNRNPF (CORUM) [PMID 11991638]; HNRNPH1 (CORUM) [PMID 11991638].
CDC5L is in a complex with HNRNPK (CORUM) [PMID 11991638]; HNRNPM (CORUM) [PMID 11991638]; HNRNPR (CORUM) [PMID 11991638]; HNRNPU (CORUM) [PMID 11991638, 12840015]; HSPA5 (CORUM) [PMID 12840015]; HSPA8 (IntAct/CORUM) [PMID 11101529, 14681455, 20176811, 23742842, 26381213]; HTATSF1 (CORUM) [PMID 12226669]; IGF2BP3 (CORUM) [PMID 12226669]; IK (CORUM) [PMID 12226669]; ILF2 (CORUM) [PMID 11101529]; ISY1 (CORUM) [PMID 11991638, 12226669]; LSM2 (CORUM) [PMID 11991638, 12226669]; LSM3 (CORUM) [PMID 11991638, 12226669]; LSM4 (CORUM) [PMID 12226669]; LSM6 (CORUM) [PMID 12226669]; LSM7 (CORUM) [PMID 12226669]; LUC7L3 (CORUM) [PMID 12226669]; MAGOH (CORUM) [PMID 11991638, 12226669]; MATR3 (CORUM) [PMID 12840015]; MFAP1 (CORUM) [PMID 12226669]; MOV10 (CORUM) [PMID 12226669]; MSH2 (CORUM) [PMID 12840015]; MTREX (CORUM) [PMID 11991638, 12226669]; NCBP1 (CORUM) [PMID 12226669]; NCBP2 (CORUM) [PMID 12226669].
CDC5L is in a complex with NUDT21 (CORUM) [PMID 12226669]; PABPC1 (CORUM) [PMID 11991638, 12226669]; PAXBP1 (CORUM) [PMID 12226669]; PFKL (CORUM) [PMID 12840015]; PLRG1 (IntAct/CORUM) [PMID 11101529, 11991638, 12226669, 14681455, 20176811, 23742842 and 1 more]; PNN (CORUM) [PMID 11991638]; PPIE (CORUM) [PMID 11991638, 12226669]; PPIH (CORUM) [PMID 12226669]; PPIL1 (CORUM) [PMID 11991638, 12226669]; PPIL2 (CORUM) [PMID 12226669]; PPIL3 (CORUM) [PMID 11991638, 12226669]; PPM1D (CORUM) [PMID 11101529]; PPM1G (CORUM) [PMID 12226669]; PPP1CA (CORUM) [PMID 11101529]; PPWD1 (CORUM) [PMID 11991638, 12226669]; PRKDC (CORUM) [PMID 11101529]; PRP4K (CORUM) [PMID 11991638, 12226669]; PRPF18 (CORUM) [PMID 12226669]; PRPF19 (IntAct/CORUM) [PMID 11101529, 11991638, 12226669, 14681455, 20176811, 23742842 and 1 more]; PRPF3 (CORUM) [PMID 12226669]; PRPF31 (CORUM) [PMID 12226669]; PRPF4 (CORUM) [PMID 12226669]; PRPF40A (CORUM) [PMID 12226669]; PRPF6 (CORUM) [PMID 11991638, 12226669]; PRPF8 (CORUM) [PMID 11991638, 12226669, 12840015].
CDC5L is in a complex with PUF60 (CORUM) [PMID 12226669]; RALY (CORUM) [PMID 11991638]; RBM15 (CORUM) [PMID 12226669]; RBM17 (CORUM) [PMID 12226669]; RBM22 (CORUM) [PMID 11991638, 12226669]; RBM25 (CORUM) [PMID 12226669]; RBM39 (CORUM) [PMID 12226669]; RBM8A (CORUM) [PMID 11991638, 12226669]; RBMX (CORUM) [PMID 11101529, 11991638]; RNPS1 (CORUM) [PMID 12226669]; SART1 (CORUM) [PMID 11991638, 12226669]; SCAF8 (CORUM) [PMID 11101529]; SF1 (CORUM) [PMID 12226669]; SF3A1 (CORUM) [PMID 11991638, 12226669]; SF3A2 (CORUM) [PMID 11991638, 12226669]; SF3A3 (CORUM) [PMID 11991638, 12226669]; SF3B1 (CORUM) [PMID 11101529, 11991638, 12226669]; SF3B2 (CORUM) [PMID 11101529, 11991638, 12226669]; SF3B3 (CORUM) [PMID 11991638, 12226669]; SF3B4 (CORUM) [PMID 11101529, 12226669]; SF3B6 (CORUM) [PMID 12226669]; SFI1 (CORUM) [PMID 11101529]; SFPQ (CORUM) [PMID 11101529, 12840015]; SLU7 (CORUM) [PMID 11991638, 12226669]; SMNDC1 (CORUM) [PMID 12226669].
CDC5L is in a complex with SMU1 (CORUM) [PMID 12226669]; SNRNP200 (CORUM) [PMID 11991638, 12226669, 12840015]; SNRNP27 (CORUM) [PMID 12226669]; SNRNP40 (CORUM) [PMID 11991638, 12226669]; SNRNP70 (CORUM) [PMID 12226669]; SNRPA (CORUM) [PMID 11101529, 12226669]; SNRPA1 (CORUM) [PMID 11101529, 11991638, 12226669]; SNRPB (CORUM) [PMID 11991638, 12226669]; SNRPB2 (CORUM) [PMID 11991638, 12226669]; SNRPC (CORUM) [PMID 12226669]; SNRPD1 (CORUM) [PMID 11101529, 11991638, 12226669]; SNRPD2 (CORUM) [PMID 11101529, 11991638, 12226669]; SNRPD3 (CORUM) [PMID 11101529, 11991638, 12226669]; SNRPE (CORUM) [PMID 11991638, 12226669]; SNRPF (CORUM) [PMID 11991638, 12226669]; SNRPG (CORUM) [PMID 11991638, 12226669]; SNU13 (CORUM) [PMID 12226669]; SNW1 (CORUM) [PMID 11991638, 12226669, 12840015]; SPEN (CORUM) [PMID 12226669]; SRRM1 (CORUM) [PMID 11101529, 11991638, 12226669]; SRRM2 (CORUM) [PMID 11991638, 12226669]; SRRT (CORUM) [PMID 12226669]; SRSF1 (CORUM) [PMID 11101529, 11991638, 12226669]; SRSF11 (CORUM) [PMID 12226669]; SRSF2 (CORUM) [PMID 11101529, 12226669].
CDC5L is in a complex with SRSF3 (CORUM) [PMID 12226669]; SRSF4 (CORUM) [PMID 12226669]; SRSF5 (CORUM) [PMID 12226669]; SRSF6 (CORUM) [PMID 12226669]; SRSF7 (CORUM) [PMID 12226669]; SRSF9 (CORUM) [PMID 12226669]; SYF2 (CORUM) [PMID 11991638, 12226669]; SYNCRIP (CORUM) [PMID 11991638]; TCERG1 (CORUM) [PMID 12226669]; TCF4 (CORUM) [PMID 11101529]; TFIP11 (CORUM) [PMID 11991638, 12226669]; THOC1 (CORUM) [PMID 12226669]; THOC2 (CORUM) [PMID 12226669]; THOC3 (CORUM) [PMID 12226669]; THOC5 (CORUM) [PMID 12226669]; THOC6 (CORUM) [PMID 12226669]; THOC7 (CORUM) [PMID 12226669]; TOP2A (CORUM) [PMID 11101529]; TRA2B (CORUM) [PMID 12226669]; TRIR (CORUM) [PMID 12226669]; TUBB (CORUM) [PMID 12840015]; TXNL4A (CORUM) [PMID 12226669]; U2AF1 (CORUM) [PMID 11991638, 12226669]; U2AF2 (CORUM) [PMID 12226669]; U2SURP (CORUM) [PMID 12226669].
CDC5L is in a complex with UBR5 (CORUM) [PMID 12840015]; USP39 (CORUM) [PMID 12226669]; VIRMA (CORUM) [PMID 12226669]; WBP11 (CORUM) [PMID 12226669]; WDR83 (CORUM) [PMID 11991638]; WTAP (CORUM) [PMID 12226669]; XAB2 (CORUM) [PMID 11991638, 12226669]; ZCCHC8 (CORUM) [PMID 11991638]; ZNF207 (CORUM) [PMID 12226669].